microRNA set: regulation of cellular response to stress
Species: Homo sapiens
Database: miEAA, miRPathDB GO Biological process mature

microRNAs (123):
hsa-miR-31-5p, hsa-miR-125a-5p, hsa-miR-181b-5p, hsa-miR-23a-3p, hsa-miR-17-5p, hsa-miR-203a-3p, hsa-let-7a-5p, hsa-miR-34b-5p, hsa-miR-6755-5p, hsa-miR-30c-5p, hsa-miR-448, hsa-miR-18a-5p, hsa-miR-29c-3p, hsa-miR-487b-3p, hsa-miR-21-5p, hsa-miR-422a, hsa-miR-144-3p, hsa-miR-424-5p, hsa-miR-646, hsa-miR-125b-5p, hsa-miR-155-5p, hsa-miR-138-5p, hsa-miR-135a-5p, hsa-miR-133a-5p, hsa-miR-892b,
hsa-miR-145-5p, hsa-miR-550a-3p, hsa-miR-146a-5p, hsa-miR-133b, hsa-miR-26a-5p, hsa-miR-199a-5p, hsa-miR-92b-3p, hsa-miR-1297, hsa-miR-517c-3p, hsa-miR-503-5p, hsa-miR-29a-3p, hsa-miR-196b-3p, hsa-miR-490-5p, hsa-miR-184, hsa-miR-34a-3p, hsa-miR-193a-3p, hsa-miR-96-5p, hsa-miR-22-3p, hsa-miR-451a, hsa-miR-200a-5p, hsa-miR-635, hsa-miR-484, hsa-miR-378a-3p, hsa-miR-4791, hsa-miR-107,
hsa-miR-6774-5p, hsa-miR-497-5p, hsa-miR-29b-3p, hsa-miR-16-5p, hsa-miR-361-5p, hsa-miR-6826-5p, hsa-miR-223-3p, hsa-miR-183-5p, hsa-miR-378b, hsa-miR-494-3p, hsa-miR-153-3p, hsa-miR-210-3p, hsa-miR-3201, hsa-miR-221-3p, hsa-miR-182-5p, hsa-miR-93-5p, hsa-miR-410-3p, hsa-let-7b-5p, hsa-miR-20a-5p, hsa-miR-423-3p, hsa-miR-100-5p, hsa-miR-143-3p, hsa-miR-195-5p, hsa-miR-615-3p, hsa-let-7c-5p,
hsa-miR-9-5p, hsa-miR-625-3p, hsa-miR-92a-3p, hsa-miR-744-5p, hsa-miR-15a-5p, hsa-miR-204-5p, hsa-miR-6838-5p, hsa-miR-517a-3p, hsa-miR-27a-3p, hsa-miR-214-3p, hsa-miR-125b-1-3p, hsa-miR-202-3p, hsa-miR-126-3p, hsa-miR-25-3p, hsa-miR-149-5p, hsa-miR-186-5p, hsa-miR-106b-5p, hsa-miR-200c-3p, hsa-miR-200a-3p, hsa-miR-141-3p, hsa-miR-216b-5p, hsa-miR-193b-3p, hsa-miR-15b-5p, hsa-miR-199a-3p, hsa-miR-200b-3p,
hsa-miR-1-5p, hsa-miR-26b-5p, hsa-miR-106a-5p, hsa-miR-222-3p, hsa-miR-4467, hsa-let-7c-3p, hsa-miR-206, hsa-miR-106b-3p, hsa-miR-1255b-5p, hsa-miR-34c-5p, hsa-miR-128-3p, hsa-miR-708-5p, hsa-miR-181a-5p, hsa-miR-218-5p, hsa-miR-1255a, hsa-miR-517b-3p, hsa-miR-429, hsa-miR-127-3p, hsa-miR-205-5p, hsa-miR-34a-5p, hsa-miR-543, hsa-miR-196b-5p, hsa-miR-6770-3p
